GO term: leukotriene metabolic process
Species: Macaca mulatta
Database: Gene Ontology annotations
Description: The chemical reactions and pathways involving leukotriene, a pharmacologically active substance derived from a polyunsaturated fatty acid, such as arachidonic acid.
Identifier: GO:0006691
Synonyms: leukotriene metabolism
Parent terms: is a icosanoid metabolic process
Child terms with annotated genes: leukotriene biosynthetic process (9); leukotriene catabolic process (4); leukotriene B4 metabolic process (3); leukotriene A4 metabolic process (2)
Aspect: biological process
Evidence codes: IEA electronic annotation

Genes annotated directly: involved in, IEA (7):
- DPEP1 (dipeptidase 1)
- LTC4S (leukotriene C4 synthase)
- ABCC10 (ATP binding cassette subfamily C member 10)
- ALOX5AP (arachidonate 5-lipoxygenase activating protein)
- MGST3 (microsomal glutathione S-transferase 3)
- MGST2 (microsomal glutathione S-transferase 2)
- DPEP2 (dipeptidase 2)

Further genes annotated to more specific terms (11):
ALOX5 DPEP3 LOC720345 LOC711690 F7BC73 LTA4H PLA2G5 PRG3 CYP4F11 ALOX12 PLA2G4A
